oogenesis
Homo sapiens, Harmonizome dataset GO Biological Process Annotations 2015

The complete process of formation and maturation of an ovum or female gamete from a primordial female germ cell. Examples of this process are found in Mus musculus and Drosophila melanogaster. (Gene Ontology, GO_0048477)

Link: http://amigo.geneontology.org/amigo/term/GO:0048477
Set type: biological process

Genes (22):
- ASPM (assembly factor for spindle microtubules)
- DDX20 (DEAD-box helicase 20)
- DIAPH2 (diaphanous related formin 2)
- ERCC1 (ERCC excision repair 1, endonuclease non-catalytic subunit)
- FMN2 (formin 2)
- HEXB (hexosaminidase subunit beta)
- HORMAD1 (HORMA domain containing 1)
- KASH5 (KASH domain containing 5)
- KMT2D (lysine methyltransferase 2D)
- MARF1 (meiosis regulator and mRNA stability factor 1)
- MEI4 (meiotic double-stranded break formation protein 4)
- MLH1 (mutL homolog 1)
- NANOS3 (nanos C2HC-type zinc finger 3)
- NOBOX (NOBOX oogenesis homeobox)
- PAQR5 (progestin and adipoQ receptor family member 5)
- PAQR7 (progestin and adipoQ receptor family member 7)
- PAQR8 (progestin and adipoQ receptor family member 8)
- PIWIL2 (piwi like RNA-mediated gene silencing 2)
- SOHLH1 (spermatogenesis and oogenesis specific basic helix-loop-helix 1)
- SRC (SRC proto-oncogene, non-receptor tyrosine kinase)
- TAF4B (TATA-box binding protein associated factor 4b)
- TRIP13 (thyroid hormone receptor interactor 13)
